# forebrain morphogenesis

Organism: Homo sapiens
Source: Harmonizome dataset GO Biological Process Annotations 2015
Set type: biological process

The process in which the anatomical structures of the forebrain are generated and organized. The forebrain is the anterior of the three primary divisions of the developing chordate brain or the corresponding part of the adult brain (in vertebrates, includes especially the cerebral hemispheres, the thalamus, and the hypothalamus and especially in higher vertebrates is the main control center for sensory and associative information processing, visceral functions, and voluntary motor functions). (Gene Ontology, GO_0048853)

Genes (12):
FGF8 GAK GDF7 GSX2 HESX1 HHEX IFT88 NF1 PTEN SLIT1 SMO UCHL5

Link: http://amigo.geneontology.org/amigo/term/GO:0048853
